Organism: Mus musculus
Source: Enrichr library ENCODE TF ChIP-seq 2015
Set type: target genes near binding peaks of a transcription factor in ChIP experiments
Resource: http://genome.ucsc.edu/ENCODE/downloads.html

Genes (1998):
0610030E20Rik, 1110059G10Rik, 1700018B08Rik, 1700025G04Rik, 1700029M20Rik, 1700030J22Rik, 1700096K18Rik, 1700113A16Rik, 1810021B22Rik, 1810034E14Rik, 1810062O18Rik, 2010016I18Rik, 2300009A05Rik, 2310001K24Rik, 2310033P09Rik, 2310034G01Rik, 2310068J16Rik, 2410004B18Rik, 2410012E07Rik, 2700049A03Rik, 2810029C07Rik, 2810454H06Rik, 2900005J15Rik, 2900009J06Rik, 2900026A02Rik,
2900041M22Rik, 2900076A07Rik, 2900097C17RIK, 3110045C21Rik, 4732491K20Rik, 4921536K21Rik, 4930453N24Rik, 4930465K10Rik, 4930473A02Rik, 4930563E22Rik, 4930578M01Rik, 4932412D23Rik, 4933404O12Rik, 4933421O10Rik, 4933432I03Rik, 5730409E04Rik, 5730420D15Rik, 5830454E08Rik, 6030458C11Rik, 6530402F18Rik, 8430429K09Rik, 9030404E10Rik, 9430038I01Rik, 9930012K11Rik, A330041J22Rik,
A430035B10Rik, A530088E08Rik, A630066F11Rik, AA414768, Aaas, Aars1, Aasdh, Aasdhppt, Abca2, Abcb6, Abcc4, Abcd3, Abcf1, Abcg1, Abhd10, Abhd11os, Abhd12, Abhd14a, Abhd14b, Abhd16a, Abt1, Abtb3, Acad12, Acadm, Acads,
Acadsb, Acat1, Acd, Ackr3, Aco1, Acot13, Acot2, Acsf2, Adamtsl5, Adck1, Adck2, Adipor1, Adipor2, Adk, Adprh, Aff3, Afg2a, Agfg1, Agfg2, AI597479, AI987944, Aimp2, Akap11, Akap8l, Akap9,
Akna, Akr1b1, Alas1, Aldh2, Aldh3a2, Aldh4a1, Alkbh3, Alkbh7, Alms1, Amdhd2, Amer3, Amz2, Anapc1, Anapc5, Ankib1, Ankra2, Ankrd26, Ankrd27, Ankrd33b, Ano10, Antxr2, Anxa11, Anxa4, Ap1ar, Ap1g1,
Ap1s1, Ap1s3, Ap2a2, Ap3m1, Ap3s2, Ap4s1, Ap5z1, Apbb3, Apeh, Aph1a, Apip, Aptx, Aqp11, Araf, Arf1, Arfgap1, Arfgap2, Arfgap3, Arfgef1, Arfgef2, Arg2, Arhgap1, Arhgap15, Arhgap18, Arhgap26,
Arhgap39, Arhgap45, Arid1b, Arl16, Arl2, Arl6ip1, Arln, Armc10, Armc6, Armc7, Armcx3, Armcx4, Armcx6, Armh3, Arpc1a, Arpc3, Arsk, Asap3, Asb13, Asb6, Asnsd1, Asrgl1, Asxl1, Atg14, Atg2a,
Atg3, Atl2, Atoh8, Atox1, Atp5f1b, Atp5f1e, Atp6ap1, Atp6v0b, Atp6v0c, Atp6v1e1, Atp6v1h, Atpsckmt, Atraid, Atrip, Atxn7, AU040320, Avl9, AW146154, AW209491, AY074887, B130034C11Rik, B230119M05Rik, B230219D22Rik, B3galnt2, B3galt4,
B3glct, B3gnt7, B4galt7, Babam2, Bacc1, Bak1, Bambi, Banf1, Baz1b, Bbs12, BC003965, BC018507, BC026585, BC028528, BC029214, BC029722, BC031181, BC051142, BC055324, Bcam, Bcap29, Bcar3, Bcl10, Bclaf1, Bcor,
Bcorl1, Bdh2, Bet1, Bin3, Bloc1s4, Bloc1s5, Bloc1s6, Bltp1, Blvra, Blvrb, Bmi1, Bmp6, Bms1, Bmyc, Bola3, Bphl, Bpi, Brat1, Brd3, Brf1, Brf2, Brme1, Brms1l, Bscl2, Bst2,
Btg2, Btla, Btn2a2, C030037D09Rik, C1galt1c1, C2cd2l, C87436, C920021L13Rik, Caap1, Cabyr, Cacfd1, Cacnb4, Calcoco1, Calcrl, Calhm2, Calm1, Calr, Calr3, Camsap2, Capn10, Carinh, Cars1, Cars2, Casc3, Casp8ap2,
Casp9, Catsper2, Cbx8, Ccdc12, Ccdc138, Ccdc15, Ccdc22, Ccdc25, Ccdc51, Ccdc66, Ccdc69, Ccdc87, Ccna2, Ccnb1, Ccnb2, Ccnd3, Ccnf, Ccs, Cd151, Cd2, Cd22, Cd274, Cd2bp2, Cd47, Cd59a,
Cd68, Cdc14a, Cdc20, Cdc25b, Cdc25c, Cdc5l, Cdc6, Cdca4, Cdca8, Cdip1, Cdk10, Cdk11b, Cdk17, Cdk18, Cdk20, Cdk5rap3, Cdkn1a, Cdkn2aip, Cdkn3, Cdyl2, Ceacam1, Cebpzos, Cenatac, Cenpn, Cep250,
Cep41, Cep63, Cep83os, Cep85l, Cept1, Cerox1, Cers2, Cfap119, Cfap184, Cfap20, Cfdp1, Chaf1a, Chchd3, Chchd5, Chd1, Chek1, Chek2, Chit1, Chlsn, Chmp1b, Chmp2a, Ciao1, Ciao3, Ciapin1, Cinp,
Cisd1, Cited2, Cks1b, Clcc1, Clcn5, Clk2, Cln5, Clta, Clybl, Cmss1, Cmtm3, Cmtr1, Cnksr3, Cnot11, Cnot3, Cnot9, Cnppd1, Coa6, Coasy, Cog7, Coil, Commd10, Commd2, Commd3, Commd4,
Commd5, Commd8, Copg1, Cops3, Cops5, Cops7b, Coq10b, Coq5, Coq7, Coq8b, Coq9, Cotl1, Cox5a, Cox5b, Cox7a2, Cox7a2l, Cox8a, Cpap, Cpne1, Cpne2, Cpox, Cpsf1, Creg1, Creld2, Crip2,
Crkl, Crlf3, Crocc, Crtc1, Cs, Csf1, Csf2rb, Csgalnact1, Csnk1d, Csnk2a1, Csrp2, Cstb, Cstf2t, Cstf3, Ctcf, Cth, Ctnnb1, Ctnnbl1, Ctsd, Ctss, Ctu2, Cuedc1, Cuedc2, Cul2, Cuta,
Cxxc1, Cxxc5, Cyb5r1, Cyc1, Cyp20a1, Cyp4f41-ps, Cyren, Cyth3, Czib, D17H6S53E, D8Ertd738e, D930048N14Rik, Daglb, Dapk2, Dazap1, Dbt, Dcaf12, Dcaf17, Dcaf4, Dcaf5, Dclre1b, Dcp1a, Dcp2, Dctn1, Dctpp1,
Dcun1d5, Ddhd1, Ddn, Ddx1, Ddx24, Ddx27, Ddx28, Ddx3y, Ddx41, Ddx47, Ddx50, Ddx51, Ddx52, Ddx59, Dennd1a, Dennd6b, Depdc7, Derl2, Derl3, Desi2, Dffb, Dgke, Dgki, Dgkq, Dhdh,
Dhfr, Dhrs13, Dhrs7, Dhx16, Diablo, Diaph3, Dio1, Dis3l2, Disp2, Dlg1, Dlk2, Dll1, Dmac2l, Dna2, Dnaaf1, Dnaaf4, Dnajb12, Dnajb6, Dnajb9, Dnajc17, Dnajc19, Dnajc28, Dnajc30, Dnajc5, Dnajc8,
Dnajc9, Dnal4, Dnase1l1, Dnase2a, Dnpep, Dnttip2, Dohh, Dok3, Dop1b, Dph2, Dph3, Dpp3, Dpp9, Dr1, Dram2, Drg2, Dscc1, Dsn1, Dstyk, Dtd2, Dtwd1, Dtwd2, Dus1l, Dusp19, Dusp22,
Dusp23, Dxo, Dync2i1, Dynll1, Dynlt1b, E030025P04Rik, E130018N17Rik, Ebag9, Ecd, Ece1, Echdc2, Ecsit, Ect2l, Edc4, Edem2, Edrf1, Eef1a1, Eef1akmt1, Eef1d, Efnb1, Efr3a, Eftud2, Ehd2, Eif2ak1, Eif2b3,
Eif2b5, Eif2d, Eif2s1, Eif2s3y, Eif3a, Eif3i, Eif4a1, Eif4enif1, Elac2, Ell3, Elmod3, Eloc, Elovl3, Elovl5, Elovl7, Elp3, Elp6, Emc10, Emc7, Emc8, Emd, Eme1, Emp3, Endov, Engase,
Entpd4, Entr1, Hlf, Epb41l2, Epg5, Eps15, Ercc3, Ercc4, Ercc6, Ercc8, Ergic2, Ergic3, Erich1, Ermp1, Ero1b, Errfi1, Etv5, Exo1, Exoc5, Exoc7, Exog, Exosc3, Exosc4, Exosc7, Exosc8,
Ext2, Ezh1, F11r, Fads6, Faf1, Fahd1, Fahd2a, Fam120b, Fam124b, Fam149b, Fam161b, Fam32a, Fam50a, Fam53b, Fam91a1, Fanca, Farsb, Fau, Fbln1, Fbxl12os, Fbxl17, Fbxl18, Fbxl9, Fbxo21, Fbxo22,
Fbxo36, Fbxo38, Fbxo44, Fbxo47, Fbxo48, Fbxo8, Fbxw17, Fbxw5, Fbxw8, Fcgr1, Fcgr4, Fchsd2, Fgd6, Fgfbp3, Fgfr1op2, Fgl2, Fis1, Fkbp14, Fkbp15, Fktn, Flii, Flot2, Flt3, Flvcr2, Fmnl3,
Fn3k, Fnta, Fos, Foxj2, Foxk1, Foxred2, Foxs1, Fscn1, Fubp1, G6pc3, Gabpb2, Gak, Galc, Galns, Galnt1, Gas2l1, Gata3un, Gba1, Gca, Gcdh, Gde1, Gemin7, Gfer, Gfm1, Gfod2,
Gfpt2, Gga3, Ggct, Ggh, Ggt7, Gimap7, Gle1, Glrp1, Glt8d1, Gltp, Cycs, Gm10516, Gm10790, Gm10941, Gm13286, Gm14023, Gm14137, Gm14634, Gm15760, Gm15850, Gm16023, Gm16062, Gm16677, Gm16845, Gm17769,
Gm1976, Gm20324, Gm20735, Gm20756, Gm2447, Gm4013, Gm4925, Gm5124, Gm5129, Gm5134, Gm5464, Gm6644, Gm6787, Gmnn, Gnai3, Gnasas1, Gne, Gng5, Golga3, Golt1b, Gosr2, Gpbar1, Gpn2, Gpr180, Gpr19,
Gprc5a, Gpsm2, Gpsm3, Gramd1b, Grcc10, Grin2d, Grina, Grpel2, Gsk3b, Gstm5, Gstp1, Gt(ROSA)26Sor, Gtf2a1l, Gtf3a, Gtf3c1, H2-K1, H2-Oa, H2-Q5, H2-Q6, H2-Q7, H2-Q8, H2-Q9, H2ac12, H2az2, Habp4,
Hace1, Hadhb, Harbi1, Hars1, Hars2, Haus4, Haus6, Haus8, Havcr2, Hbp1, Hcfc1r1, Hcn3, Hdhd2, Hdlbp, Helq, Hgs, Hgsnat, Hif1a, Higd2a, Hikeshi, Hint3, Hk1os, Hltf, Hmgcr, Hmgxb3,
Hmgxb4, Hnrnpab, Hnrnpll, Cpd, Homez, Hpcal1, Hpdl, Hsd17b12, Hsdl1, Hsdl2, Hsf1, Hspa12b, Hspa14, Hspa5, Hspa9, Hspbp1, Hspd1, Hvcn1, Hyal1, Hyi, Dap, Ibtk, Id1, Idh1, Idh2,
Ier3, Ift122, Ift52, Ighmbp2, Ik, Ikbkg, Ikzf5, Il10rb, Il4i1, Il6ra, Il6st, Ilf3, Imp4, Impa2, Impdh2, Inca1, Inka1, Inka2, Ino80c, Inpp5e, Insig1, Insr, Ints1, Ints10, Ints11,
Ints13, Ints3, Ints4, Ints5, Ipp, Iqch, Irak1bp1, Irak2, Isl2, Isoc2a, Isyna1, Itgb3, Itm2b, Itpr1, Jcad, Jchain, Jmjd6, Josd1, Jph1, Jtb, Kansl2, Kat2a, Kat5, Kbtbd8, Kcnab3,
Kctd13, Kctd3, Kctd7, Kdelr2, Kdelr3, Kdm5b, Kdm5d, Kdm6a, Kdsr, Kidins220, Kif13b, Kif15, Kif18b, Kif20a, Mpp1, Kif2c, Kif4, Klc1, Klc2, Klhl18, Klhl20, Klhl38, Kmt5a, Krtcap2, Ksr2,
Kti12, Kxd1, Kyat3, L2hgdh, Lamtor1, Laptm4b, Lars2, Lax1, Lca5, Lcmt1, Ldlrad3, Leng8, Leo1, Leprotl1, Letm1, Lgals9, Lhfpl7, Lhpp, Liat1, Lime1, Limk2, Lims1, Lin9, Liph, Llgl1,
Llgl2, Lmbrd1, Lmna, Lmnb2, Lmo7, Lmtk3, Lonp2, Lpar2, Lpcat3, Lrpprc, Lrr1, Lrrc39, Lrrc51, Lrwd1, Lsm7, Lss, Luc7l3, Ly75, Ly9, Lyrm4, Lztfl1, Lztr1, Macroh2a1, Mad2l2, Maff,
Maged1, Maip1, Man1b1, Map2k1, Map2k7, Map3k11, Mapk14, Mapk3, Mapre2, MARC2, Marchf8, Marf1, Matcap2, Mbd1, Mboat1, Mc1r, Mcat, Mccc2, Mcm8, Mcoln1, Meak7, Mecr, Med12, Med21, Med27,
Med28, Med4, Med9, Med9os, Meiob, Mesd, Metrn, Mettl4, Mettl6, Mff, Mfhas1, Mfn2, Mfsd2a, Mfsd8, Mgmt, Mgrn1, Micall2, Micos13, Mideas, Mief1, Mief2, Mier2, Miip, Milr1, Mink1,
Mipep, Mir145a, Mir1893, Mir1932, Mir1934, Mir3060, Mir704, Mir713, Mis18a, Mkks, Mknk1, Mllt11, Mlx, Mlycd, Mob2, Mob3c, Mocos, Mocs3, Morc2a, Morn2, Mospd3, Mpc2, Mppe1, Mre11a, Mrpl10,
Mrpl15, Mrpl16, Mrpl2, Mrpl21, Mrpl24, Mrpl27, Mrpl35, Mrpl4, Mrpl43, Mrpl45, Mrpl53, Mrps10, Mrps16, Mrps17, Mrps26, Mrps27, Mrtfb, Mrto4, Mms19, Msh2, Msh6, Msl3, Msrb1, Msto1, Mt1,
Mta2, Mtch1, Mterf4, Mtf2, Mthfr, Mtif2, Mtmr10, Mtmr2, Mtmr6, Mtpap, Mtrfr, Mtss2, Mtx3, Mul1, Mvb12a, Mvb12b, Mycbpap, Myh11, Mynn, Naa10, Naa20, Naa50, Nacc1, Naf1, Nagk,
Naglu, Nap1l2, Napsa, Nars1, Nars2, Nat10, Nat9, Natd1, Naxd, Ncapd3, Ncapg2, Ncbp1, Ncdn, Nceh1, Ncln, Ncoa2, Ncoa5, Ncstn, Ndel1, Ndor1, Drg1, Ndufa12, Ndufa13, Ndufab1, Ndufaf5,
Ndufb10, Ndufb11, Ndufb5, Ndufb6, Ndufv1, Ndufv2, Necap1, Nedd1, Neil2, Nek3, Nek4, Nek9, Nelfa, Nelfcd, Nemf, Nfkb2, Nfya, Nherf1, Nid2, Nip7, Nkapl, Nme6, Nmt2, Nnt, Nol6,
Nol8, Nom1, Nono, Npc2, Nr2c1, Nrcam, Nrgn, Nsfl1c, Nsl1, Nsmce1, Nt5c, Nthl1, Ntmt1, Nubp2, Nubpl, Nudcd2, Nudcd3, Nudt14, Nudt16, Nudt16l1, Nudt8, Nufip1, Nup107, Nup133, Nup155,
Nup160, Nup54, Nup62, Nup88, Nup93, Nup98, Nupr2, Nvl, Nxt1, Nxt2, Odf2, Ogdhl, Ogfr, Ogg1, Oip5os1, Ola1, Olfm4, Olfml2a, Olfml2b, Opn3, Orc1, Osbpl3, Osbpl7, Oser1, Osgin2,
Osm, Ost4, Ostm1, Otud3, Otud7b, Otulinl, Ovca2, Oxnad1, P3h1, P4ha2, Pabir2, Pabpc1, Pacrg, Padi2, Pafah1b1, Paip1, Paip2b, Pamr1, Paox, Pard3b, Pard6a, Parp1, Parp11, Parp14, Parp6,
Pars2, Paxbp1, Pbdc1, Pbld2, Pbxip1, Pcbd2, Pcbp2, Pcca, Pclaf, Pcna, Pcnt, Pcnx1, Pcx, Pcyt1a, Pdap1, Pdcd10, Pdcd6, Pdcd6ip, Pdcd7, Pdgfa, Pdk3, Pdp2, Pdxk-ps, Pebp1, Peg13,
Pepd, Per2, Pex11a, Pex2, Pex3, Pfdn1, Pgap1, Pgghg, Pgls, Phb1, Phf11a, Phf20l1, Phf21b, Phf8, Phkb, Phtf1os, Pigc, Pigk, Pigm, Pign, Pigq, Pigyl, Pink1, Pip4p1, Pip5k1a,
Pip5k1c, Pisd, Pisd-ps2, Pithd1, Pitpnb, Pkd2l2, Pkn1, Pla2g15, Plagl2, Plcl1, Pld3, Plekha3, Plekha8, Plekhb2, Plekhj1, Plekhm3, Plin2, Plk1, Plscr3, Plxnb2, Pmaip1, Pmpca, Pms1, Pmvk, Pnn,
Pno1, Pnpla3, Pofut2, Pola2, Polb, Pold2, Pold3, Poldip2, Pole2, Pole4, Rpa2, Polr1c, Polr1e, Polr1has, Polr2f, Polr2i, Polr2j, Polr3b, Polr3k, Pom121, Pomp, Pop7, Pot1b, Pou2af1, Ppat,
Ppdpf, Ppia, Ppig, Ppil3, Ppil4, Ppp2r2a, Pptc7, Pqbp1, Pradc1, Pramex1, Prdx1, Prdx2, Prdx6, Prelid1, Prelid3b, Prep, Prepl, Prickle1, Primpol, Prkab2, Prkag3, Prkar2b, Prkca, Prkcsh, Pkd1,
Prkrip1, Prmt2, Prmt2ip, Proser2, Prox1, Prox2, Prpf4, Prpf6, Prps2, Prpsap1, Prpsap2, Prr19, Prr3, Prxl2a, Psd4, Psenen, Psip1, Psma4, Psma6, Psma7, Psmd8, Psme2, Psme3, Pspc1, Ptcd3,
Ptdss2, Ptges2, Ptgr2, Pthlh, Ptpn2, Ptpn3, Ptpra, Ptrhd1, Pttg1ip, Pus3, Pwp2, Pycr2, Qdpr, Qtgal, R3hcc1, R3hcc1l, Rab10os, Rab11b, Rab11fip1, Rab11fip4os1, Rab18, Rab30, Rab31, Rab39a, Rab3gap1,
Rab3il1, Rab5a, Rab8b, Rabep2, Rabepk, Rabgap1, Rack1, Rad17, Rad18, Rad23b, Rad50, Rad51c, Rad9a, Rad9b, Rai1, Ralgapa2, Rangap1, Rapgef6, Raph1, Rasa1, Rasal2, Rasgef1a, Rasgrp2, Rassf7, Rbak,
Rbl1, Rbm10, Rbm12, Rbm14, Rbm15, Rbm17, Rbm22, Rbm28, Rbm3, Rbm45, Rbm8a, Rbmx, Rbpjl, Rbsn, Rc3h1, Rce1, Rcl1, Rcsd1, Rdh14, Recql4, Reep4, Rela, Rest, Retreg1, Rev3l,
Rexo2, Rfc4, Rflnb, Rgcc, Rgmb, Rgp1, Rgs14, Rgs19, Rgs7, Rgs9, Rhob, Rida, Rimkla, Rin3, Rit1, Rmdn3, Rmi2, Rmnd5b, Rnaseh2a, Rnaseh2c, Rnasek, Rnd1, Rnf103, Rnf113a2, Rnf126,
Rnf135, Rnf138, Rnf141, Zfp36, Rnf151, Rnf170, Rnf20, Rnf214, Rnf32, Rnf4, Rnf7, Rnft1, Rnft2, Rnps1, Rp2, Rpap1, Rpf1, Rpf2, Rpia, Rpl13, Rpl15, Rpl23a, Rpl29, Rpl36al, Rpl37a, Rpl39,
Rpl7l1, Rplp2, Rpph1, Rps19bp1, Rps2, Rps5, Rps6kc1, Rpusd2, Rragb, Rrm2, Rrm2b, Rrn3, Rrs1, Rsl1d1, Rsph3a, Rtn3, Rubcn, Rubcnl, Runx2, Runx3, Rwdd2b, S1pr2, Saal1, Sall3, Samd10,
Samd4, Samtor, Sap18, Sap30bp, Sar1a, Sar1b, Sart1, Sass6, Sbf2, Sbno2, Sccpdh, Sdf2, Sdha, Sdhb, Sdhc, Sec24d, Sec31a, Sec61a1, Sec61a2, Sec63, Selenoo, Sema4d, Senp3, Senp5, Sephs2,
Sepsecs, Serf1, Serf2, Serinc5, Serpina3f, Serpina3g, Serpinb1a, Sertad2, Setd6, Setd7, Setx, Sf3a3, Sf3b2, Sf3b6, Sft2d2, Sfxn2, Sgo1, Sgsh, Sh2d2a, Sh3bgrl3, Sh3gl1, Sh3glb1, Sh3glb2, Sh3rf1, Sh3tc1,
Shisal2b, Sir2l1, Siva1, Skic3, Skic8, Skp2, Slc10a3, Slc10a7, Slc11a2, Slc15a4, Slc16a1, Slc16a13, Slc16a14, Rfc1, Slc22a15, Slc25a14, Slc25a17, Slc25a20, Slc25a3, Slc25a51, Slc26a2, Slc29a2, Slc29a3, Slc2a8, Slc30a9,
Slc31a2, Slc33a1, Slc35a2, Slc35a3, Slc35e1, Slc35f6, Slc36a1, Slc39a14, Slc39a6, Slc41a3, Slc43a3, Slc50a1, Slc52a3, Slc67a1, Slc68a2, Slc6a4, Slc7a4, Slpi, Smad7, Smarca2, Smarca4, Smc2, Smchd1, Smg8, Smim12,
Smim15, Smim8, Smpd1, Smpd4, Smu1, Snd1, Snhg10, Snhg20, Snhg7, Snhg9, Snip1, Snora64, Snord43, Snord45c, Snord49b, Snrnp200, Snrnp40, Snrpc, Snx12, Snx18, Snx21, Snx4, Snx6, Snx8, Soat1,
Sorcs2, Sord, Spdl1, Spdyaos, Spi1, Spice1, Spryd3, Spryd4, Sptan1, Sptlc1, Spty2d1, Sqle, Srebf1, Srp14, Srr, Srrd, Srsf9, Ss18l1, Ss18l2, Ssx2ip, St13, Stard6, Stat6, Steep1, Stil,
Stradb, Stx1a, Stxbp1, Stxbp5l, Sumf1, Supt16, Supt3, Supt6, Surf2, Surf6, Suv39h2, Sv2a, Swi5, Swt1, Syf2, Syn1, Syngr1, Synj2bp, Synrg, Syp, Syvn1, T2, Taf10, Taf1c, Taf8,
Taok2, Tap1, Tap2, Tatdn2, Tbc1d10a, Tbc1d12, Tbc1d15, Tbc1d22b, Tbc1d23, Tbc1d24, Tbc1d9b, Tbca, Tbccd1, Tbcd, Tbck, Tbk1, Tcaim, Tcam1, Tcea2, Tceal8, Tcf19, Tcf4, Tcn2, Tcp1, Tcp11l2,
Tecr, Tedc2, Tefm, Ten1, Terf2ip, Tert, Tex22, Tfip11, Tfpt, Tgfbrap1, Tgoln2, Thap11, Thoc1, Thoc2, Thoc3, Thop1, Thrap3, Thsd1, Timcc, Timm22, Timm44, Timm50, Timm8b, Timmdc1, Tinf2,
Tipin, Tiprl, Tm9sf2, Tmc8, Tmco1, Tmco4, Tmco6, Tmed5, Tmed9, Tmem101, Tmem106a, Tmem123, Tmem126a, Tmem143, Tmem154, Tmem158, Tmem184b, Tmem203, Tmem209, Tmem214, Tmem230, Tmem234, Tmem237, Tmem273, Tmem39b,
Tmem50a, Tmem60, Tmod3, Tmub2, Tnfaip8l1, Tnfrsf1b, Tnfsf13b, Tnfsf9, Tnip1, Tnpo3, Tnrc6a, Tnrc6b, Tnrc6c, Toe1, Tomm70a, Topbp1, Tpk1, Tprn, Tpst2, Tpt1, Tpx2, Tra2a, Traf2, Traf5, Traip,
Trak2, Trap1, Trappc4, Trappc6b, Trib3, Trim11, Trim37, Trim59, Trim68, Trip13, Trir, Trmt1, Trmt5, Trp53i13, Trp53rkb, Trpc2, Trpm4, Trub1, Tsacc, Tsc2, Tsen2, Tsg101, Tsga10, Tspan17, Tspan2os,
Tspan3, Tspan4, Tspo, Tspyl3, Tsr1, Ttc39c, Ttc4, Ttc8, Ttf2, Tubb2b, Tubb3, Tubb4b, Tubd1, Tubg1, Tubgcp4, Tusc2, Tut1, Tvp23b, Txlng, Txn1, Txn2, Txnip, Txnl1, Txnl4b, U2surp,
Uap1, Uap1l1, Uba6, Ubap2l, Ube2a, Ube2b, Ube2c, Ube2d-ps, Ube2e1, Ube2k, Ube2t, Uba52, Ublcp1, Ubqln4, Ubr1, Ubr7, Ubxn11, Ubxn2a, Ubxn6, Ubxn7, Uchl3, Ucp2, Ufm1, Ugdh, Ulk3,
Umad1, Unc119, Unc119b, Unc13a, Upf2, Upf3a, Upf3b, Uqcc2, Uqcc5, Uqcrc1, Uqcrq, Urb1, Usb1, Usf1, Usp20, Usp47, Usp48, Utp11, Uty, Uvrag, Uxs1, Uxt, Vamp1, Vamp2, Vamp4,
Vav2, Vdac1, Vpreb3, Vps11, Vps13a, Vps26a, Vps26b, Vps33a, Vps33b, Vps37b, Vps4a, Blm, Vps50, Vps53, Vps9d1, Vrk1, Vsig10, Vwa1, Wac, Wars1, Was, Washc2, Wdfy2, Wdhd1, Wdr35, Wdr47,
Wdr5, Wdr53, Wdr54, Wdr55, Wdr6, Wdr62, Wdr73, Wdr77, Wdr90, Wrnip1, Wwtr1, Xaf1, Xpo5, Xrcc6, Xrn2, Yae1d1, Yars1, Yes1, Yif1b, Yipf2, Yipf3, Yipf4, Ylpm1, Yrdc, Ythdc1,
Ywhab, Ywhag, Zbtb17, Zbtb41, Zbtb9, Zc3h18, Zcchc2, Zdhhc13, Zdhhc16, Zdhhc2, Zdhhc3, Zdhhc9, Zfand4, Zfat, Zfp1, Zfp1004, Zfp101, Zfp12, Zfp128, Zfp142, Zfp146, Zfp160, Zfp184, Zfp213, Zfp24,
Zfp267, Zfp276, Zfp277, Zfp280b, Zfp280c, Zfp3, Zfp322a, Zfp365, Zfp367, Zfp382, Zfp386, Zfp389, Zfp39, Zfp422, Zfp426, Zfp438, Zfp455, Zfp456, Zfp458, Zfp51, Zfp512, Zfp598, Zfp623, Zfp637, Zfp655,
Zfp661, Zfp677, Zfp688, Zfp689, Zfp7, Zfp707, Zfp709, Zfp715, Zfp729a, Zfp740, Zfp747, Zfp747l1, Zfp784, Zfp787, Zfp799, Zfp808, Zfp84, Zfp850, Zfp862-ps, Zfp865, Zfp867, Zfp869, Zfp870, Zfp90, Zfp934,
Zfp94, Zfp952, Zfp956, Zfp958, Zfp963, Zfp984, Zfyve16, Zfyve19, Zfyve21, Zfyve26, Zgrf1, Zkscan14, Zmat1, Zmiz1, Zmym1, Zmynd11, Zmynd12, Zng1, Znrd2, Zscan22, Zswim3

Gene set: MAX CH12.LX mm9
